microRNA set: negative regulation of Rac protein signal transduction (GO:0035021)
Species: Mus musculus
Database: miEAA, GO Annotations indirect mature

microRNAs (13):
mmu-miR-9-5p mmu-miR-15a-5p mmu-miR-24-3p mmu-miR-149-5p mmu-miR-758-3p mmu-miR-137-3p mmu-miR-17-5p mmu-miR-103-3p mmu-miR-301b-3p mmu-miR-34b-5p mmu-miR-128-3p mmu-miR-541-5p mmu-miR-223-3p
